Organism: Mus musculus
Source: miEAA, NPInter precursor

microRNAs (1):
- mmu-mir-29a

microRNA set: Alkbh6
